4-Methylimidazole
Homo sapiens, DSigDB

Evidence: PubChem bioassay activity

Targets (1):
- ALDH1A1 (aldehyde dehydrogenase 1 family member A1): Potency 0.2818 uM
